# brm (brahma)

Organism: Drosophila melanogaster
Source: ChIP-Atlas target genes
Method: ChIP-seq peaks within 1 kb of the transcription start site, averaged over public experiments; at most 1,000 genes are listed

Genes ranked by mean peak score (1000):
ORY, His4:CG33909, His4:CG33905, His4:CG33903, His4:CG33901, His4:CG33889, His4:CG33887, His4:CG33885, His4:CG33883, His4:CG31611, His2B:CG33904, His2B:CG33898, His2B:CG33896, His2B:CG33894, His2B:CG33892, His2B:CG33890, His2A:CG33865, His2A:CG33862, His2A:CG33850, His2A:CG33847, His2A:CG33844, His2A:CG33841, His2A:CG33838, His2A:CG33835, His2A:CG33832,
His2A:CG33808, sgll, CG2993, His2B:CG33910, His2B:CG33902, His2B:CG33908, His2B:CG33906, His2B:CG33900, His2B:CG33888, His2B:CG33886, His2B:CG33884, His2B:CG33880, His2B:CG33878, His2B:CG33870, His2B:CG33876, His2B:CG33874, His2B:CG33872, His2B:CG33882, His2B:CG33868, His3:CG33866, His3:CG33863, His3:CG33860, His3:CG33857, His3:CG33854, His3:CG33851,
His3:CG33848, His3:CG33845, His3:CG33842, His3:CG33839, His3:CG33836, His3:CG33833, His3:CG33815, His3:CG33812, His3:CG33809, His3:CG33806, His3:CG33803, His3:CG31613, His3:CG33830, His3:CG33827, His3:CG33824, His3:CG33821, His3:CG33818, CG43711, Hsp70Bb, Hsp70Ab, Hsp70Aa, CG31279, cv-c, CG17698, CG13896,
Act5C, Svil, htk, CG1142, Hsp70Ba, for, shot, Sox14, Myo31DF, CG6094, dco, kek4, mew, Sema1a, CG15742, CG8306, rho, InR, stx, ras, alphaTub84B, Tailor, mtSSB, Ubi-p63E, Eip75B,
kek5, Pino, ush, robo2, Pp1-Y1, CG43658, His2B:CG17949, Dif, IP3K1, CG3655, ro, T48, His2A:CG33829, His2A:CG33826, His2A:CG33823, His2A:CG33820, His2A:CG33817, His2A:CG33814, His2A:CG31618, Cyp6a9, Cyp6a20, emc, step, heca, Ptpmeg2,
unc-5, Ppa, Thor, Esyt2, Cftr, pxb, Wdr62, Hsp83, CG14965, toc, CG9932, Tpst, CG46311, CG7408, CG11961, CG32982, kek1, Meltrin, smash, Fuca, CG11714, kuz, B4, Gpdh1, aqz,
cnc, sra, Bin1, Hsc70-4, kibra, glec, Shmt, CG3726, daw, pkaap, crp, CG17646, spir, kay, TM4SF, TER94, Sfp26Ad, lbk, CG10731, lilli, GstE12, CG46339, cic, wgn, tefu,
Prx2, Tlk, RpL3, Rala, CG6693, CG43759, CG10512, betaTub56D, CG7744, pyd, Paics, mgl, vir-1, Npc2b, vimar, Mob2, CG30156, CG17002, CG15482, bun, Sf3a1, Irc, Pgant9, sgl, Fntb,
kst, Drsl6, Drsl1, CG31493, CG1354, CG5953, CG3358, Tsp, Dpit47, Adf1, CG33229, spin, CG30195, CG2852, Fatp3, edl, Lrch, CLIP-190, CG9003, CG34228, Lk6, CG4238, His4:CG33869, CG32816, ImpL2,
CG46460, Piezo, Acbp1, jar, Best1, CG11050, DnaJ-1, puc, yem, Ctl2, CG5455, CheA56a, CG30122, pk, RpL30, Mrp4, PAN3, CG32486, bru3, scyl, His4:CG33875, His4:CG33873, His4:CG33871, Vps33B, Gadd45,
Fur1, SMC1, Hsp68, alpha-Est10, RhoL, pico, kmr, His2A:CG33859, His2A:CG33856, His2A:CG33853, Trx2, tara, Psc, KrT95D, vri, ctp, Toll-7, bbg, CG13917, FER, Wdr92, Prestin, Fhos, Usp47, mub,
capt, Tango14, Ac13E, nkd, by, Cortactin, AnxB9, Gdap2, chn, LRP1, CG14757, CG12219, dachs, Su(z)2, Reg-2, CheA29a, Df31, Exn, CG6785, CG6770, CG13970, CG46398, mbc, Nup98-96, Arc1,
CG42663, raw, Diap1, IP3K2, aus, cib, mRpL55, cdi, ATPsynD, rut, Cyp4e2, CG11883, wnd, pyr, p, klar, CG8036, BORCS6, bnl, RpL41, NaCP60E, SpdS, SCaMC, Calr, dl,
CG42395, Sema5c, CG14990, Gale, Aldh, CG5835, Reg-5, Eip63E, CG34299, mab-21, pyx, Mpcp2, CG43246, Lac, 18w, Ogdh, MESR3, Wnt5, EcR, rgn, Egfr, CG30289, CG31145, CG8468, wake,
aop, IntS6, Rtel1, CG42524, Baldspot, CG4174, CG13380, mdy, Nplp4, AcCoAS, CG42394, stg, Msp300, CG14322, tun, mfrn, Pep, Gp93, sli, ATP8A, mRpL13, CG10602, ftz-f1, Mettl3, CG13893,
mtgo, N, Hsp26, fray, CG7694, CG6293, Snx27, tai, Cp18, CG43965, mRpL53, CG33155, AGO1, eEF2, CG31038, CG6126, CG31287, Maf1, Sirup, Mmp1, CG7227, CG42240, Reck, a, mfas,
GstE3, CG42788, CG12863, Eip78C, msi, Elp6, Dic1, CG6006, Ncc69, CG3164, Pits, Unc-115a, Rho1, CG8414, Ten-m, siz, LanB2, CG10581, Sesn, CG46429, Idgf6, hry, Ae2, dsx, NTPase,
Abl, fru, GILT1, Pect, CG16972, fwd, Taldo, Pgk, CG3735, Bacc, Inos, CG9289, Ctns, lola, Ntan1, Jupiter, CG14710, Akr1B, Targ2, Targ1, Rdh1, CG34021, RpS15, CG4927, eEF1alpha1,
Strip, Gtpx, Hsc70-3, CG45544, dap, RpL7, Ripalpha, CG5151, mbl, rdog, srp, CG5707, CG10600, nuf, CG34253, tud, dnr1, GEFmeso, Chd64, CG42697, cact, Dyrk2, Glyp, pcs, jvl,
RpL11, Itpr, Tre1, Gr5a, sut1, slv, dup, SRPK, spri, fz2, PPP1R15, IntS14, CG5080, inc, fz, CG13921, cora, RpL36A, Megf8, cnn, TAF1B, Nup93-1, Invadolysin, Clic, Prosap,
Ziz, Obp28a, cher, Sik3, CG42855, chrb, MED25, Hs6st, Ugt302C1, dom, Vha68-2, CG30394, path, Rm62, ast, S, Pepck1, CG8026, CG45087, CG45085, tou, Jheh2, Tig, Fic, Idgf3,
ptc, Indy, aux, CG31698, CG15404, CG12986, MP1, su(Hw), Polr2I, sea, cbt, fend, Adgf-A2, Adgf-A, pdm3, dlp, RecQ5, betaTub60D, Gyc76C, CG42637, ena, pnt, RpL10, Oatp74D, CIA30,
CG7601, CG12290, E(spl)m3-HLH, lama, CG46456, RpL26, Mtpalpha, CG3902, Dad, CG9287, Ste12DOR, chk, bab2, RpS28a, Mgat2, CG45092, Axn, lace, RpL31, RhoGAP93B, CG12929, whd, slim, Ttd14, CG7900,
ken, Tsp42Ee, Tsp42Ed, nrv1, nclb, CG30016, CG30015, Gel, Fkbp14, Cyp18a1, CG31688, blot, RpL12, cwo, Nuak, numb, vari, CG9328, CG8490, nemy, Trpm, CG7920, Atet, Mnr, zip,
uzip, corto, CG11788, CG10444, cpo, bin3, raskol, ZnT63C, CG14968, brat, puml, TTLL12, CG11899, ttk, CG33453, Ip6k, Pvf3, BTBD9, Atg8a, Hil, CG9945, Sam-S, CG46385, Rgk1, Act42A,
sty, Uba1, smp-30, Oda, Rtnl1, Hsp70Bbb, CG45263, Ugt316A1, Sfxn2, oaf, Slh, Gdh, CG31248, CG6333, ec, drongo, CG30089, hts, CalpA, neur, qless, mRpL32, mthl14, apt, E(bx),
udd, Cul4, CG10962, Zasp52, mael, RpL15, GstD4, GstD3, GstD2, TfIIA-S, Pli, mor, Hel89B, CG9331, alpha-Man-IIb, hppy, CG44403, drn, CG8249, CG13306, CG12236, Gli, CD98hc, Ste:CG33247, Ste:CG33243,
Ste:CG33239, Ste:CG33237, CG13868, CG12391, AGO2, Nedd4, fabp, rpr, arr, Pde11, CG14207, Ac76E, Hsp70Bc, Unc-76, Syn1, CG7370, CG16903, cv-d, shn, LanA, rdx, RabGGTa, cu, alpha-Est7, Lpin,
sick, Trim9, Dscam1, CG5853, CG31710, CG31705, CG14326, CG14324, CG31523, CG10357, Mkp3, fy, emb, RpS7, Anp, Drat, CrebA, AttD, osp, Oatp30B, SKIP, Rel, Tl, Fie, Spag1,
Cyp6a17, pes, PhKgamma, CG1146, egr, Rpn13, CtsL1, Rbp1-like, CHKov1, Spt-I, GLaz, Sc2, Cndp2, Rcd2, Snoo, Cipc, Cph, bark, Mocs1, CG6310, gish, CG30389, plum, Sirt4, CG4119,
CG1532, mod(mdg4), gro, trbd, dmt, RpL37-1, Kdm2, CG3036, rngo, mthl3, Zdhhc8, Cdc50, BCL7-like, Nup205, mtd, p130CAS, ITP, dnc, fng, CG17544, SPoCk, drl, Fer2LCH, Fer1HCH, Dek,
Socs36E, psq, bchs, Pvr, CG3548, ATPsynF, CG42327, mld, eIF3a, caps, Vrp1, CG1074, Sulf1, spz, LpR2, CG14441, CG14440, ex, Pdk1, CG6959, CG13096, SLC5A11, CG8419, RpL22, Pisd,
Gbs-70E, Atg6, Shrm, Dlg5, CG4970, dnt, Tsp42Ef, Tpi, CG13086, alien, Try29F, CG18661, spen, Lasp, Dab, CG43954, heph, aralar1, Oat, His4:CG33881, His4:CG33879, His4:CG33877, CG2003, net, chb,
CG31075, AsnS, CG6574, CG4080, lap, CG42329, CG10055, CG8173, Sirt1, Hers, DnaJ-H, Orp8, Atpalpha, trio, Moe, Cam, CG5273, CG14253, CG10737, Sf3b3, GstD1, Fmo-2, CG42553, Samuel, Npc2a,
Got2, tna, CG12730, RhoGAP18B, mRRF1, cindr, Zip99C, CG7231, sp3, RpS11, sta, CG4461, Lnk, Idh, Tina-1, dome, Ubqn, cno, gem, ap, Tollo, Tet, Sarm, CG46319, CAH7,
kraken, CG4291, sqz, mirr, CG10165, yin, PGRP-LF, Imp, CG2930, CG18135, Polr2A, CG11699, thoc6, stck, brk, RpS23, Xrp1, ATPsynC, subdued, TBC1D23, Cpr73D, Ste:CG33236, wun, CG11686, Ace,
CG43796, RpLP1, CG8547, CG2224, CG13690, CDase, CCT5, Smyd4-3, CG9175, vsg, pirk, mura, Sec61alpha, SH3PX1, RnpS1, sesB, egl, Spec2, RpL13A, Plp, Dph4, CG13560, Top2, EMC7, CG8399,
CG10026, Snp, CG13501, CheB93b, Boot, MRP, E(spl)mbeta-HLH, Smr, RpL23A, CG17292, Gp210, CG7791, CG14795, Daxx, CycT, dally, Pgant5, CG5828, CG13334, galectin, Ste:CG33238, NK7.1, MsrA, Scsalpha2, Hsp27,
Dys, RpS29, Eb1, Spn, D19B, CG43293, RasGAP1, CG11360, Mcad, Ank2, IM18, GLS, Eglp1, CG43209, CG17681, CG10332, Vps16A, TrpRS, Gp150, Sp7, Nrt, RapGAP1, CG1092, Cyp1, CG3376,
Rbfox1, CG2059, CG1677, Tep2, CG15822, RpL7-like, JhI-21, CG34164, Mmp2, CG7991, hdly, Lamp1, CG12163, snRNP-U1-C, gukh, CG6726, CG17110, yps, MAPk-Ak2, CG42699, CG14450, CG11367, Gs1, bys, RpS6
